excitatory synapse pruning
Sus scrofa, Gene Ontology annotations

The disaggregation of an excitatory synapse into its constituent components.

Identifier: GO:1905805
Parent terms: is a synapse pruning
Aspect: biological process
Evidence codes: IEA electronic annotation

Genes annotated directly (1):
- TREM2 (triggering receptor expressed on myeloid cells 2): involved in, IEA
